Organism: Dictyostelium discoideum
Source: Gene Ontology annotations
Aspect: biological process
Evidence codes: IDA direct assay; IMP mutant phenotype

Genes annotated directly (6):
- cpnA (copine A): acts upstream of or within, IMP PMID:20525180
- cycB (G2/M-specific cyclinB): involved in, IDA PMID:9561748
- hd (Huntingtin family protein): acts upstream of or within, IMP (part of chemotaxis to cAMP) PMID:25149514
- myoI (class VII unconventional myosin): acts upstream of or within, IDA PMID:40043952
- ngap (C2 domain-containing protein): acts upstream of or within, IMP PMID:34395450
- nhe1 (Na-H exchanger): acts upstream of or within, IMP (part of chemotaxis) PMID:21239624

Further genes annotated to more specific terms (8):
cpnB-1 cpnB-2 cpnC cpnD cpnE cpnF DDB_G0289571 iplA

GO term: response to calcium ion
Any process that results in a change in state or activity of a cell or an organism (in terms of movement, secretion, enzyme production, gene expression, etc.) as a result of a calcium ion stimulus.
Identifier: GO:0051592
Synonyms: response to Ca2+ ion
Parent terms: is a response to metal ion
Child terms with annotated genes: detection of calcium ion (1); cellular response to calcium ion (8)
